# adenylate cyclase activity

Organism: Macaca mulatta
Source: Gene Ontology annotations
Aspect: molecular function
Evidence codes: IBA biological aspect of ancestor; IEA electronic annotation

Catalysis of the reaction: ATP = 3',5'-cyclic AMP + diphosphate.

Genes annotated directly (3):
- ADCY7 (adenylate cyclase 7): enables, IEA; IBA
- ADCY9 (adenylate cyclase 9): enables, IEA; IBA
- LOC719662 (adenylate cyclase type 10): enables, IBA

Genes annotated directly: enables, IBA; IEA (8):
- ADCY4 (adenylate cyclase 4)
- ADCY1 (adenylate cyclase 1)
- ADCY2 (adenylate cyclase 2)
- ADCY10 (adenylate cyclase 10)
- ADCY3 (adenylate cyclase 3)
- ADCY5 (adenylate cyclase 5)
- ADCY8 (adenylate cyclase 8)
- ADCY6 (adenylate cyclase 6)

Identifier: GO:0004016
Synonyms: adenylyl cyclase activity
Parent terms: is a cyclase activity; is a phosphorus-oxygen lyase activity
